GO term: nuclear protein quality control by the ubiquitin-proteasome system
Species: Drosophila melanogaster
Database: Gene Ontology annotations
Description: A protein quality control pathway that results in the breakdown of misfolded, damaged or unassembled proteins via a mechanism in which the proteins are ubiquitinated, and then targeted to nuclear proteasomes for degradation.
Identifier: GO:0071630
Synonyms: nucleus-associated proteasomal ubiquitin-dependent protein breakdown; nucleus-associated proteasomal ubiquitin-dependent protein catabolism; nucleus-associated proteasomal ubiquitin-dependent protein degradation; ubiquitin-dependent catabolism of misfolded proteins by nucleus-associated proteasome
Parent terms: is a protein quality control for misfolded or incompletely synthesized proteins; is a proteasome-mediated ubiquitin-dependent protein catabolic process; part of cellular response to misfolded protein
Aspect: biological process
Evidence codes: IBA biological aspect of ancestor; IEA electronic annotation

Genes annotated directly (1):
- CG5199 (uncharacterized protein): involved in, IEA; IBA
